Set: Huntingtin Mutant Protein Toxicity Effects
Species: Homo sapiens
Database: Enrichr library Elsevier Pathway Collection
Set type: genes taking part in a curated pathway
Resource: http://www.transgene.ru/disease-pathways/

Genes (14):
- ACBD3 (acyl-CoA binding domain containing 3)
- AKT1 (AKT serine/threonine kinase 1)
- CAPN1 (calpain 1)
- CAPN2 (calpain 2)
- CASP3 (caspase 3)
- CASP6 (caspase 6)
- HDAC3 (histone deacetylase 3)
- HTT (huntingtin)
- IKBKB (inhibitor of nuclear factor kappa B kinase subunit beta)
- MTOR (mechanistic target of rapamycin kinase)
- PIAS1 (protein inhibitor of activated STAT 1)
- RASD2 (RASD family member 2)
- SUMO1 (small ubiquitin like modifier 1)
- SUMO2 (small ubiquitin like modifier 2)
